Organism: Macaca mulatta
Source: Gene Ontology annotations
Aspect: biological process
Evidence codes: IBA biological aspect of ancestor; IEA electronic annotation

Genes annotated directly (2):
- INPP5K (inositol polyphosphate-5-phosphatase K): involved in, IEA; IBA
- PASK (PAS domain containing serine/threonine kinase): involved in, IBA; IEA

Genes annotated directly: involved in, IEA (4):
- ENPP1 (ectonucleotide pyrophosphatase/phosphodiesterase 1)
- ERF (ETS2 repressor factor)
- GSK3A (glycogen synthase kinase 3 alpha)
- GSK3B (glycogen synthase kinase 3 beta)

GO term: negative regulation of glycogen biosynthetic process
Any process that stops, prevents, or reduces the frequency, rate or extent of the chemical reactions and pathways resulting in the formation of glycogen.
Identifier: GO:0045719
Synonyms: down regulation of glycogen biosynthetic process; down-regulation of glycogen biosynthetic process; downregulation of glycogen biosynthetic process; negative regulation of glycogen anabolism; negative regulation of glycogen biosynthesis; negative regulation of glycogen formation
Parent terms: is a regulation of glycogen biosynthetic process; is a negative regulation of macromolecule biosynthetic process; is a negative regulation of glycogen metabolic process
Regulates: negatively regulates glycogen biosynthetic process
